calcium channel complex
Sus scrofa, Gene Ontology annotations

An ion channel complex through which calcium ions pass.

Identifier: GO:0034704
Parent terms: is a cation channel complex
Child terms with annotated genes: voltage-gated calcium channel complex (39); uniplex complex (5)
Aspect: cellular component
Evidence codes: IBA biological aspect of ancestor; IEA electronic annotation

Genes annotated directly (3):
- RYR3 (ryanodine receptor 3): part of, IBA
- RYR1 (ryanodine receptor 1): part of, IBA
- RYR2 (ryanodine receptor 2): part of, IBA; IEA

Genes annotated directly: part of, IEA (10):
TRPV5, MICU2, MCU, TRPC4, PKD1, PKD2L1, AKAP6, TRPC5, MICU1, FKBP1B

Further genes annotated to more specific terms (40):
MICU3, CACHD1, CACNA1S, CACNA2D4, CACNA1F, CACNA1G, SMDT1, CACNG1, CATSPER3, A0A8W4FKB8, CATSPER1, CACNB3, CACNA2D2, CACNB4, CACNA2D3, CACNB1, CATSPER2, CATSPERD, CACNG2, CACNB2, CATSPERE, CACNA1B, CACNA1C, EFCAB9, CACNA1D,
CACNG7, CACNG4, DDX23, CACNA1I, MCUB, CATSPERH, CATSPER4, CACNA1A, CACNA1H, CACNG6, CACNA2D1, CACNA1E, CATSPERB, CATSPERZ, CATSPERG
